Organism: Homo sapiens
Source: Harmonizome dataset Pathway Commons Protein-Protein Interactions
Set type: interacting protein
Association: protein-protein associations from low-throughput or high-throughput protein-protein interaction data
Measurement: association by data aggregation

Genes (791):
RIF1, PKM, PDCD11, CTSD, PCBP2, EIF3L, UBC, RBBP5, AP2A1, RPS23, DTNA, FUCA1, TTC27, SDHB, ASNS, HIP1R, VAPA, ARHGEF2, CACYBP, AKAP8, MTHFD1, DHX33, MTREX, MPND, RPL17,
RPL26, IPO5, SNRNP200, TRIM28, BDH1, TMA16, HUWE1, GNAI3, RPS27, MCM7, RPL30, MCM3, RPSA, CAPRIN1, PPA1, HSPA9, RGS7, IFRD2, FARSB, HNRNPA3, SYK, PTPN11, HBA2, DBN1, NQO1,
RBM3, SEC61B, NTPCR, RPS24, XAB2, H1-10, LMNA, TCERG1, SLC38A12, SMC3, RAC1, KPNA2, ADD3, PPP1R12A, MCM2, SCAP, EIF4G2, MDH2, RPLP0, APRT, HSD17B10, NUCLEOLIN, CHMP4B, ARPC3, HEATR1,
NPM1, RBM14, MARK2, PPP1CA, CAPN1, SNU13, EIF3I, GP1BB, MRPL19, YWHAG, TIAL1, SRRM2, UBE2M, NUP205, ZNF326, GSTK1, CAPZB, S100A7, PSMB2, HSP90AB1, WDR36, VCL, MYH10, TFIP11, PPIH,
RPS26, GPRASP1, EEF2, LZTS2, CAD, EIF3A, CTNNB1, RPL19, ITSN2, HNRNPM, EIF3B, ARPC4, DNAJB11, TLN1, CSE1L, CBL, PSMD12, GEMIN2, SDHA, KDM1A, HSPE1, ITGA5, MDN1, PHLPP1, CTNND1,
FUS, RPL32, FBL, TUBB4B, HSD17B12, FUBP3, EIF4G1, NDUFS1, DNAJC7, RPS21, KRT18, CCT7, PES1, PSMD3, FLNC, RCC1, RBM22, CILK1, PPT1, PI4KA, PPP1CB, TFAM, HNRNPA0, CNBP, RPL21,
RPL35, EEF1E1, FASN, RPL18, PRMT1, ETF1, H3C2, CSNK2B, DHX40, CTTN, HCFC2, PSMD13, RPL13, PAFAH1B3, EDC4, ILF2, CORO1C, PPAN, OBI1, SARS1, RNF2, TAGLN2, TNPO1, MYL6, PSMA3,
TBC1D15, CTNNA1, RPL11, LIMA1, ALDH18A1, RPL6, NAT10, MLF2, KRT2, MACROH2A1, PRMT5, RPS8, DECR1, HJURP, RPL3, RPL8, HNRNPA1, HADHA, MARVELD2, UTP4, MIF, WDR74, ACSM3, PPP6R1, PGAM5,
BOLA2, RBMX, YARS1, SRM, CPT1A, DICER1, PIK3R2, SAR1B, HSP90AA1, NUP98, SLC2A1, CCT2, RPS13, AGPS, U2AF2, MYH9, PWP2, UTRN, THRAP3, SMN2, MARK3, MYBBP1A, MACF1, YTHDF2, SNRNP70,
TARDBP, MARK1, DDX21, PRDX6, DDX51, MATR3, BUD13, KIF2C, GFPT1, IMMT, POLR2A, AP2S1, IST1, DTX3L, RB1, RAB5C, RPL15, RAB35, MBNL1, ITGA4, RPS19, SNRPA1, HBZ, UBR5, DDX5,
TARS1, ESD, MSN, NUP153, NUP210, RAB10, BLVRB, CDK1, KRT10, SRSF9, RPS6, DDX17, RPS2, PCM1, EIF3K, TOP1, YWHAH, IGF2BP1, APOE, NUDCD1, NAA38, PABPC1, RAP2B, NOL6, RPS28,
EBNA1BP2, MEN1, PMVK, SUMO1, SRSF1, RCN1, RPS20, SMC1A, H1-4, RBM4, SND1, EEF1B2, PSMC5, CCT8, ATP5F1A, BUB3, EIF4A3, ALG3, WDR3, RFC4, PAXBP1, DDX42, MARS1, RPS16, PCBP1,
FKBP4, ACIN1, MCCC2, EXOSC9, DARS1, PHIP, NUP133, LDHB, PPID, PRKCI, ANKRD52, ST6GAL2, TTC9C, EPN1, WDR43, FSCN1, RPS18, NOP2, RCOR2, SNTB2, STON2, KIDINS220, YES1, PPP2R1A, ZMYM2,
PPM1G, FANCI, SRSF6, RPL4, NAA15, EMD, PRDX3, PPIA, TTLL12, ATG2B, IKZF1, ANXA1, ADNP, JCAD, STK25, NRF1, SEC16A, RALY, GNB1L, TIA1, MCM4, LIN28B, EPS15L1, RPL10A, MEMO1,
PSMA4, CALU, SLC25A42, SEC24C, RPS7, GAPDH, DDX6, VCP, LAD1, DDX1, NUFIP2, CCAR1, COASY, HIP1, VIM, SNRPD3, CFL1, SUGT1, ATXN2L, HNRNPK, GTF2B, CHMP2A, LGALS1, ERLIN2, GCN1,
TTC7A, ANXA2, DHX16, RAVER1, RBM34, YTHDF1, CHD4, SMCHD1, HAT1, ETV5, STMN1, BAZ1B, H3-4, RBM12B-AS1, IPO7, CBX3, FLOT1, CERT1, INPPL1, ARF5, NUP88, RPS25, KIF5B, GART, HNRNPC,
PSMA6, NONO, MCM6, SIPA1L1, CSNK1A1, CSNK2A1, IQSEC1, RPL12, PNP, XRN2, NUP85, RACK1, PARP1, PTPN23, YBX2, RBM39, SCRIB, PKP3, HNRNPR, STT3B, AARS1, PRPF3, RPL18A, DNAJA2, AP2B1,
STAT5B, CCT3, DNAJA3, RPS10, DNM2, ACTC1, LMNB1, MCM5, SMARCA4, DNAJB6, GEMIN4, UTP14A, UIMC1, RPL36, PSMD11, TOP2A, PSMC6, RAN, ESYT1, RBM28, NUDT21, SEPTIN7, DAZAP1, TBL3, ATAD2,
ERLIN1, FLNA, VAMP8, DDX27, CD2AP, TMPO, ZC3H18, HNRNPAB, PTGES3, DKC1, ATP2A3, HMGB1, SSRP1, EFTUD2, YWHAB, PSMB6, DNAJB2, HNF4A, HNRNPL, ACTR2, USP36, ABLIM3, SF1, NUDC, PDHA1,
RAP1B, PRPF8, SYNE2, PSMA7, DYRK1B, UBR4, C11orf58, PRKCD, GNL2, DNAJA1, ADAMTSL4, RPL27A, AP2M1, GCFC2, PFN1, HSPB1, CLASP2, PPP1CC, HSPD1, TUBB, EIF3C, PSMD9, CYCS, CHCHD3, SNX3,
MAIP1, PHF5A, PUM1, KRT6A, TFRC, RPL38, UCK2, PPP6R3, NDUFA10, RPL23A, CLNS1A, DHX30, SF3A1, SF3B2, H4C6, CLPB, CEBPZ, VARS1, UBE2NL, ACTN4, LSR, CCT4, PDCD10, PAICS, RPL22,
YWHAE, SUMO2, ACP1, CEP85L, RPS9, GMPS, HSPA5, PML, FAF1, CIRBP, HMGB2, TRAP1, MIOS, DDX18, ATP5PO, KRI1, CLTC, AIFM1, YBX1, NACA, NUP93, ARHGEF7, AHNAK, STOM, NAPA,
POLR2B, ENO1, PABPC4, GALK1, HBG2, PSMA1, SRP14, S100A8, EPS15, IK, HDAC11, DIMT1, HNRNPD, RPL14, EIF4H, MYCBP2, GLRX3, PSMB1, NDUFA2, PHB2, HHIP, PRKDC, CAPNS1, ANKHD1, SDAD1,
KHSRP, PFKP, IGF2BP3, CCT6A, PSME3, PSMD2, SMC4, UBAP2L, MRPS23, RARS1, HNRNPF, RPA1, IGF2BP2, ACTR3, TTF2, NUP62, ATP5F1B, SNRPD1, VTA1, IGHG1, RPL13A, G3BP1, PICALM, LMNB2, LSM3,
HNRNPU, FUBP1, RPL7, CLTA, SRP9, SFPQ, CLIC1, QARS, DRG1, DNTTIP2, CAMK2G, SIRT7, DNMT1, VDAC2, CTSH, SMARCA5, AKR7A2, UBL5, ATP5ME, LARS1, YWHAZ, EIF3D, HACD3, BYSL, ARHGEF6,
SART3, LRRC59, PDCD6IP, HBG1, NSUN2, KRT19, RPL7A, VDAC1, RPL28, DYNC1H1, EIF4A1, ASCC3, PNN, RSRC2, TUBB6, HNRNPDL, ACO2, WRNIP1, LARP7, EIF2S1, LDHA, CRKL, SON, RUVBL2, LYPLA1,
WDR33, KMT2A, DDX20, SF3B3, SYNCRIP, PRRC2C, PMPCA, PFDN2, AK2, AKAP8L, DIAPH1, PKP2, XRCC5, HP1BP3, IGF2R, USP39, PHGDH, EEF1D, MSH6, ELAVL1, GTF3C2, SNRPD2, MYO1C, BCLAF1, TOMM34,
DDOST, NUP188, ZNF185, MRTO4, ASH2L, IQGAP1, HBE1, JUP, EIF3E, DDX3X, RPL31, RANBP1, MAPK1, RPL10, EIF4E, SHPRH, H2BC13, ZYX, HNRNPH1, ITGB1, KRT16, ZFR, RPS4X, AIMP2, SDCBP,
CPSF7, MYO18A, HNF1A, UTP6, TCP1, ABCE1, AFDN, VASP, GANAB, SLIRP, ANKRD17, EPRS1, RSL1D1, MRPL45, DDX41, PCMT1, DDX39B, VCAM1, H2AC19, PRPF6, RPS14, GRB2, STAG1, SLC25A5, FIP1L1,
RPS11, RCN2, RPS15A, YBX3, ARL2, UPF1, XRCC6, NDUFS3, MYL4, KRT8, NOP56, H1-5, RRP12, TXN, PPIL1, RUNX1, RPS5, RPS3A, HSPA8, ILF3, PTBP1, PSMA5, XPO1, PRDX2, HSPA1B,
LARP1, RAC2, HCFC1, AGFG1, LONP1, LYN, CNOT1, ATAD3A, SEC31A, XPO5, RPL5, IARS1, GSTP1, SPTBN1, SNRPF, KRT1, RPS3, BAG2, RPAP2, FERMT3, NUP214, PLEC, HNRNPA2B1, QKI, PYCR1,
RCC2, NUP155, ACAT1, LRPPRC, USP10, HNRNPH3, YLPM1, MAP4, GOLGA7, SNW1, HK2, HMGA1, MACROD1, PIN1, KIF13B, FLNB

Gene list: UTP18
UTP18 small subunit (SSU) processome component homolog (yeast).  (NCBI Entrez Gene Database, 51096)
Link: http://www.ncbi.nlm.nih.gov/gene/51096
